# PMC7472444 F4

Organism: Homo sapiens
Source: Enrichr library PFOCR Pathways 2023
Set type: genes read from a pathway figure of a published paper
Resource: https://pfocr.wikipathways.org/

Genes (9):
- PIGQ (phosphatidylinositol glycan anchor biosynthesis class Q)
- HK2 (hexokinase 2)
- PCK1 (phosphoenolpyruvate carboxykinase 1)
- LDHB (lactate dehydrogenase B)
- ENO2 (enolase 2)
- ALDOC (aldolase, fructose-bisphosphate C)
- GPI (glucose-6-phosphate isomerase)
- PFKP (phosphofructokinase, platelet)
- LDHA (lactate dehydrogenase A)

Study: PMC7472444
